regulation of mitotic sister chromatid segregation
Saccharomyces cerevisiae S288C, Gene Ontology annotations

Any process that modulates the frequency, rate or extent of sister chromatid segregation during mitosis.

Identifier: GO:0033047
Parent terms: is a regulation of sister chromatid segregation
Regulates: regulates mitotic sister chromatid segregation
Child terms with annotated genes: regulation of mitotic spindle elongation (3); negative regulation of mitotic sister chromatid segregation (22); positive regulation of mitotic sister chromatid segregation (3); regulation of mitotic cell cycle spindle assembly checkpoint (10)
Aspect: biological process
Evidence codes: IDA direct assay; IEA electronic annotation

Genes annotated directly (2):
- KIP3 (tubulin-dependent ATPase KIP3): involved in, IEA
- CIN8 (kinesin motor protein CIN8): involved in, IDA PMID:31253793

Further genes annotated to more specific terms (32):
GLC7, YPI1, FIN1, BUB1, CDH1, CLB2, CTF3, BUB3, ISC1, BIR1, MAD3, CHL4, MAD2, MAD1, ESP1, ULP2, MPS1, SLI15, SGO1, TPD3, GAC1, IBD2, CDC55, NBL1, CEP3,
CTF19, CDC20, AMN1, IPL1, MND2, SPC105, DSL1
